microRNA set: GO0032045 guanyl nucleotide exchange factor complex
Species: Mus musculus
Database: miEAA, miRWalk GO mature

microRNAs (3):
mmu-miR-425-5p, mmu-miR-26a-5p, mmu-miR-124-3p
